Phenotype: Abnormal diencephalon morphology
Species: Homo sapiens
Database: Human Phenotype Ontology gene annotations
Description: An abnormality of the Diencephalon, which together with the cerebrum (telencephalon) makes up the forebrain.
Identifier: HP:0010662
Synonyms: Abnormality of the diencephalon
Parent terms: is a Abnormal forebrain morphology
Child terms with annotated genes: Abnormal thalamus morphology (56); Abnormal hypothalamus physiology (55); Abnormal hypothalamus morphology (23); Abnormal subthalamic nucleus morphology (1)

Genes with this phenotype in their diseases (20):
- BAZ1B (bromodomain adjacent to zinc finger domain 1B): Williams syndrome (ORPHA:904, occasional)
- LIMK1 (LIM domain kinase 1): Williams syndrome (ORPHA:904, occasional)
- GPKOW (G-patch domain and KOW motifs): Lethal intrauterine growth restriction-cortical malformation-congenital contractures syndrome (ORPHA:2570, occasional)
- VPS37D (VPS37D subunit of ESCRT-I): Williams syndrome (ORPHA:904, occasional)
- ELN (elastin): Williams syndrome (ORPHA:904, occasional)
- FKBP6 (FKBP prolyl isomerase family member 6 (inactive)): Williams syndrome (ORPHA:904, occasional)
- NDP (norrin cystine knot growth factor NDP): Norrie disease (ORPHA:649, occasional)
- CLIP2 (CAP-Gly domain containing linker protein 2): Williams syndrome (ORPHA:904, occasional)
- NCF1 (neutrophil cytosolic factor 1): Williams syndrome (ORPHA:904, occasional)
- GTF2IRD1 (GTF2I repeat domain containing 1): Williams syndrome (ORPHA:904, occasional)
- RFC2 (replication factor C subunit 2): Williams syndrome (ORPHA:904, occasional)
- BUD23 (BUD23 rRNA methyltransferase and ribosome maturation factor): Williams syndrome (ORPHA:904, occasional)
- DNAJC30 (DnaJ heat shock protein family (Hsp40) member C30): Williams syndrome (ORPHA:904, occasional)
- METTL27 (methyltransferase like 27): Williams syndrome (ORPHA:904, occasional)
- EIF4H (eukaryotic translation initiation factor 4H): Williams syndrome (ORPHA:904, occasional)
- TBL2 (transducin beta like 2): Williams syndrome (ORPHA:904, occasional)
- GTF2I (general transcription factor IIi): Williams syndrome (ORPHA:904, occasional)
- STX1A (syntaxin 1A): Williams syndrome (ORPHA:904, occasional)
- TMEM270 (transmembrane protein 270): Williams syndrome (ORPHA:904, occasional)
- GTF2IRD2 (GTF2I repeat domain containing 2): Williams syndrome (ORPHA:904, occasional)

Further genes annotated to more specific terms (120):
- CP (ceruloplasmin)
- FASTKD5 (FASTK mitochondrial RNA regulator 5)
- SLC2A1 (solute carrier family 2 member 1)
- TIAM1 (TIAM Rac1 associated GEF 1)
- TACR3 (tachykinin receptor 3)
- JAM2 (junctional adhesion molecule 2)
- SUFU (SUFU negative regulator of hedgehog signaling)
- FOXH1 (forkhead box H1)
- TUBA1A (tubulin alpha 1a)
- SOX2 (SRY-box transcription factor 2)
- ZIC2 (Zic family zinc finger 2)
- SMARCB1 (SWI/SNF related BAF chromatin remodeling complex subunit B1)
- SLC6A11 (solute carrier family 6 member 11)
- SIX6 (SIX homeobox 6)
- VPS16 (VPS16 core subunit of CORVET and HOPS complexes)
- CDH2 (cadherin 2)
- ZRSR2 (zinc finger CCCH-type, RNA binding motif and serine/arginine rich 2)
- OFD1 (OFD1 centriole and centriolar satellite protein)
- STIL (STIL centriolar assembly protein)
- FGFR1 (fibroblast growth factor receptor 1)
- TREM2 (triggering receptor expressed on myeloid cells 2)
- PTCD3 (pentatricopeptide repeat domain 3)
- TMEM231 (transmembrane protein 231)
- POMK (protein O-mannose kinase)
- TUBB2B (tubulin beta 2B class IIb)
- AKT1 (AKT serine/threonine kinase 1)
- DUSP6 (dual specificity phosphatase 6)
- PDGFB (platelet derived growth factor subunit B)
- NODAL (nodal growth differentiation factor)
- SMC1A (structural maintenance of chromosomes 1A)
- HESX1 (HESX homeobox 1)
- FAM149B1 (family with sequence similarity 149 member B1)
- SEMA3A (semaphorin 3A)
- STAG2 (STAG2 cohesin complex component)
- RRP12 (ribosomal RNA processing 12 homolog)
- DCC (DCC netrin 1 receptor)
- PDE6D (phosphodiesterase 6D)
- TGIF1 (TGFB induced factor homeobox 1)
- MED17 (mediator complex subunit 17)
- PTCH1 (patched 1)
- KIAA0753 (KIAA0753)
- PIK3CA (phosphatidylinositol-4,5-bisphosphate 3-kinase catalytic subunit alpha)
- GLI2 (GLI family zinc finger 2)
- CHD7 (chromodomain helicase DNA binding protein 7)
- NF2 (NF2, moesin-ezrin-radixin like (MERLIN) tumor suppressor)
- WDR11 (WD repeat domain 11)
- CCDC141 (coiled-coil domain containing 141)
- MTRFR (mitochondrial translation release factor in rescue)
- BRAF (B-Raf proto-oncogene, serine/threonine kinase)
- SMARCE1 (SWI/SNF related BAF chromatin remodeling complex subunit E1)
- GLI3 (GLI family zinc finger 3)
- SCP2 (sterol carrier protein 2)
- GFAP (glial fibrillary acidic protein)
- SIM1 (SIM bHLH transcription factor 1)
- LEPR (leptin receptor)
- CPLANE1 (ciliogenesis and planar polarity effector complex subunit 1)
- KIF7 (kinesin family member 7)
- SLC6A1 (solute carrier family 6 member 1)
- COASY (Coenzyme A synthase)
- POMT1 (protein O-mannosyltransferase 1)
- IL17RD (interleukin 17 receptor D)
- TCTN3 (tectonic family member 3)
- HEXB (hexosaminidase subunit beta)
- SPG11 (SPG11 vesicle trafficking associated, spatacsin)
- CRIPTO (cripto, EGF-CFC family member)
- POMT2 (protein O-mannosyltransferase 2)
- ANOS1 (anosmin 1)
- PROKR2 (prokineticin receptor 2)
- PLCH1 (phospholipase C eta 1)
- BORCS8 (BLOC-1 related complex subunit 8)
- CDON (cell adhesion associated, oncogene regulated)
- SIX3 (SIX homeobox 3)
- FTL (ferritin light chain)
- NDNF (neuron derived neurotrophic factor)
- MFF (mitochondrial fission factor)
- FGF8 (fibroblast growth factor 8)
- MYORG (myogenesis regulating glycosidase)
- RANBP2 (RAN binding protein 2)
- SOX10 (SRY-box transcription factor 10)
- NDE1 (nudE neurodevelopment protein 1)
- FGF17 (fibroblast growth factor 17)
- PIK3C2A (phosphatidylinositol-4-phosphate 3-kinase catalytic subunit type 2 alpha)
- COX10 (cytochrome c oxidase assembly factor heme A:farnesyltransferase COX10)
- TERT (telomerase reverse transcriptase)
- DISP1 (dispatched RND transporter family member 1)
- IARS2 (isoleucyl-tRNA synthetase 2, mitochondrial)
- MAN2C1 (mannosidase alpha class 2C member 1)
- SMO (smoothened, frizzled class receptor)
- EXOC7 (exocyst complex component 7)
- TBC1D32 (TBC1 domain family member 32)
- RNF216 (ring finger protein 216)
- TWNK (twinkle mtDNA helicase)
- CTNNB1 (catenin beta 1)
- TRAF7 (TNF receptor associated factor 7)
- DNM1L (dynamin 1L)
- TOPORS (TOP1 binding arginine/serine rich protein, E3 ubiquitin ligase)
- FEZF1 (FEZ family zinc finger 1)
- EXOC2 (exocyst complex component 2)
- FLRT3 (fibronectin leucine rich transmembrane protein 3)
- TMEM216 (transmembrane protein 216)
- POMGNT1 (protein O-linked mannose N-acetylglucosaminyltransferase 1 (beta 1,2-))
- HS6ST1 (heparan sulfate 6-O-sulfotransferase 1)
- CMPK2 (cytidine/uridine monophosphate kinase 2)
- TUBB3 (tubulin beta 3 class III)
- FAAP100 (FA core complex associated protein 100)
- CLN8 (CLN8 transmembrane ER and ERGIC protein)
- GSX2 (GS homeobox 2)
- SPRY4 (sprouty RTK signaling antagonist 4)
- DLL1 (delta like canonical Notch ligand 1)
- LHX3 (LIM homeobox 3)
- EMX2 (empty spiracles homeobox 2)
- GAS1 (growth arrest specific 1)
- GMPPB (GDP-mannose pyrophosphorylase B)
- SHH (sonic hedgehog signaling molecule)
- MAGEL2 (MAGE family member L2)
- GTPBP3 (GTP binding protein 3, mitochondrial)
- FKRP (fukutin related protein)
- PROK2 (prokineticin 2)
- POLG (DNA polymerase gamma, catalytic subunit)
- BAP1 (BRCA1 associated deubiquitinase 1)
